# progressive myoclonus epilepsy 3

Organism: Caenorhabditis elegans
Source: Alliance of Genome Resources disease annotations
Evidence codes: IEA electronic annotation

A progressive myoclonus epilepsy characterized by onset of intractable myoclonic seizures before age 2 years and developmental regression that has material basis in homozygous or compound heterozygous mutation in the KCTD7 gene on chromosome 7q11.21.

Associated genes (2):
- gpch-1 (G patch domain-containing protein 1 homolog): implicated via orthology, IEA based on WHI2 (Sce)
- F18A11.5 (BTB domain-containing protein): implicated via orthology, IEA based on KCTD7 (Hsa)

Identifier: DOID:0111446
Synonyms: CLN14; CLN14 disease; Epilepsy, Progressive Myoclonic, 3, with or without Intracellular Inclusions; EPM3; KCTD7-RELATED CONDITION; neuronal ceroid lipofuscinosis 14
Parent terms: is a autosomal recessive disease; is a progressive myoclonus epilepsy
